Organism: Homo sapiens
Source: Enrichr library ClinVar 2025
Set type: genes associated with a disease
Resource: https://www.ncbi.nlm.nih.gov/clinvar/

Genes (24):
ADGRV1 ARSG BBS1 CDH23 CEP250 CIB2 CLRN1 CNKSR1 CRYGC DTD1 ESPN FRAS1 HARS1 MYO7A OTOA PCDH15 PDZD7 SFTPA2 USH1C USH1G USH2A VSIR WDR36 WHRN

Gene set: USHER SYNDROME
